# PMC6935105-40170 2019 206 MOESM9 ESM.xlsx-HIF2 Up VENN-97 Common Elements In HIF2 Peaks And HIF2 Target

Organism: Homo sapiens
Source: Enrichr library Rummagene signatures
Set type: gene sets mined from supplementary tables of open-access papers
Resource: https://rummagene.com/

Labelled up (97):
AGL, AGRN, ALDOC, ALKBH5, ANKRD12, ANKRD37, ARHGAP12, ARRDC3, ATP11B, BCKDHA, BCL3, BNIP3L, BTG1, CDKN2C, CLCN6, CLK3, CRKL, CTDSP1, DDIT4, ENO2, ERO1A, ESCO1, FKBP14, FRS3, FTH1,
GAPDH, GBE1, GCLC, GTPBP2, H2AC4, H2AC8, HBP1, HELZ, IFNGR1, IL10RB, ING2, INSIG2, JUN, KDM5B, KLHL22, LASP1, LCOR, LEP, LGALS1, LRRC8D, LYSMD3, MACO1, MAN2C1, MAPRE3, MEF2D,
MKRN1, MKRN4P, MXD4, NADSYN1, NARF, NCOA3, NFIL3, NOL3, NPHP3, NUDT18, OSTM1, P4HA1, PAFAH2, PARP16, PARP6, PDXK, PFKFB4, PFKL, PGLS, PLIN2, POFUT4, PRKRIP1, PTDSS1, RNF103, SAP30,
SCAP, SDCBP, SERTAD2, SH3GLB1, SIDT2, SLC2A1, SLC35E1, SMAP1, THBS3, TMEM18, TMSB10, TNIP1, TRAPPC6A, TRIB2, WDR26, WSB1, XYLT2, YEATS2, ZBTB25, ZNF318, ZNF557, ZNF558

Study: PMC6935105
